GOBP_PROTEOLYSIS
Homo sapiens, MSigDB 2026.2.Hs, GO biological process

proteolysis

Exact source: GO:0006508

Members (627):
SEC11C CIROP LONP2 SENP1 CPB1 ASTL MMP12 TMPRSS7 RHOBTB3 CLEC3B SPINK14 TNP2 ADAMTS15 PRSS12 S100A10 CR1 COLEC10 CASP7 TMPRSS11F STOML2 YIPF5 IDE ADAM12 MBTPS1 PRSS1
THOP1 TRHDE DPP10 CNDP1 ADAM9 HDAC6 FBXL6 SPPL3 RNPEPL1 MMP3 TMPRSS12 TMPRSS11D KLK4 PERP ADAMDEC1 MMP8 CTSE DPP6 CASP12 APH1A PGA4 RET XPNPEP3 ANXA2P2 APOH
TNF CSTA SDE2 PTCH1 AZU1 DNAJC1 ADAM18 PCOLCE CPNE1 HPR CPXM1 DPEP1 ADAM29 CTSG C1R ACE ATG4D MMP21 CST4 PSEN1 PISD MMP17 SVBP PAPPA ADAM7
IMMP2L FCN3 TMPRSS6 CTSH TLL1 GRN SPPL2A GZMA CPA2 ASPH USP17L2 FAP DPP9 PRSS55 CASP10 HTRA4 UBE3A AGBL5 IMMP1L ENDOU CAPN12 GZMB MBL2 ADAMTS17 MEP1A
FAM111A HDAC2 PRKCQ SPG7 SENP7 SERPINB13 SH3D19 MMP27 FCN1 FBXO3 TBL1X ADAM30 ADAMTS3 ENO1 CFH HTRA2 CORIN LCN1 NR1H3 TSPAN15 ACP4 TRABD2A AMZ1 RBMX TPSB2
MBOAT4 KLK10 NLRP7 PLAT CPE RUNX1 ADAM15 FOLH1 ADAM32 PRSS22 SPPL2C HTRA1 TNP1 ADAM10 PRELID1 KLK7 LRP8 ACTMAP GGT5 PRSS50 PTPN1 SNX33 AURKAIP1 IST1 PRSS37
WFDC2 C1S SERPINE2 CHAC1 PLA2G7 CARD17P CDK5 ECM1 MYRFL PRSS23 PCSK5 TMPRSS11A PRSS47P ADAMTS14 CELA3A MME LTA4H PRSS8 PRSS48 IFNG CPA5 BAK1 SENP5 CTRB2 F10
CYFIP2 F5 TIMP4 PACSIN3 KLKB1 CTSC ZMPSTE24 SPOPL ACAN KLK14 REN TPSAB1 TNFRSF1B PCSK9 ADAMTS9 TRABD2B PROC AGBL4 THBD MMP20 MALT1 CRB2 BCHE ECE1 ADAMTS5
SCG5 PGPEP1 DHH DPEP2 TPP1 PGK1 PRSS36 ADAM11 CTSW CUZD1 NRIP3 BACE1 ADGRV1 DNPEP CPZ ADAMTS7 CPO PSMD8 PRSS54 CTSZ SHH FBXO2 RCE1 CAPN5 MMEL1
SERPINB8 TMEM98 CTSA SPCS1 TMPRSS11B ESPL1 RNPEP CAPN13 HABP2 PMPCA MMP24 CAPN9 PRSS38 PRRG4 RCN3 MMP23B F8 CMA1 F12 LMLN SERPINB4 OVCH2 TBC1D10A BLMH APP
CPA6 CAPN15 PRSS33 ADAMTS2 VHL NRDC ADAM17 IL1B CLN6 SENP2 MELTF RBP3 GSAP SPCS3 PRSS2 KLK3 SPCS2 TRIM32 OVCH1 CTSF CLPX PSMB11 METAP1D KEL KLK12
ADAMTS1 ANPEP KLK13 NEDD8 ENPEP VTN PRSS57 TINAG SCRN3 PRSS3 CTSO CLN8 MMP11 MBTPS2 CTSV HPSE RBX1 ECE2 HGFAC VSIR TIMP2 PRSS3P2 SEMG1 FBXW2 IHH
SRGN PRSS27 LRRK2 MMP26 ROCK1 AFG3L2 MMP16 PREP HM13 MMP19 CCBE1 PRSS51 PLG CPD MDM2 C1RL MMP14 LPA MAGEA3 ADAMTS8 CAPN11 PGC CTSS CTSB GAS1
ERAP2 F9 SLC30A5 KLK6 CASP3 SNX9 GZMM CASP8 RNF139 EPPIN F7 SPINK7 SPPL2B ADAMTS16 F2 PIDD1 HPN SCRN1 PRSS46P AGTPBP1 PRRG3 GSK3B ADAM8 MMP9 MEP1B
MIR126 AGBL2 PRSS56 VASH2 ADRA2A CPVL PRRG1 MAFB PCSK1N PRSS29P PSMB5 ADAMTS19 ECEL1 PRTN3 CARD16 AGBL1 METAP1 ADAM19 PCSK1 A2ML1 UBD PIGK PRSS58 CASP2 ACE2
KLK2 ST14 CARD18 SERPINB1 ATP23 ADAM2 PGA3 ADAM22 CPN1 MMP28 CAPN1 MMP15 TPP2 AEBP1 COLEC11 MMP10 SPOCK3 CASP4 APOE CUL7 PCSK7 PRSS42P IL10 CFI CAPN8
PHEX PRSS41 DDI1 ADAMTS6 MMP1 SERPINE1 FURIN PLGRKT UFSP2 KLK11 LGMN MMP25 DPP4 THBS1 CASP14 CTSD GZMK ADAM33 TRAF3 CTRB1 CAPNS1 TMPRSS2 DPEP3 TIMP1 KLK8
SUFU PCSK4 CPXM2 TM4SF20 PRSS45P FBXL2 NLRC4 CASP1 MIR152 ERO1B MMP2 TMPRSS4 KLK5 BACE2 KLK1 PLAU NPEPPSP1 UBA3 SPINK9 CPB2 DPP3 OMA1 CELA2A BAG2 ELANE
CELA3B HJV HP PRCP CAPN2 FGB XPNPEP1 NLRP1 PSENEN NRIP2 SCRN2 USP25 AGBL3 CPA1 NAALAD2 MIPEP PARP1 MMP7 GZMH TASP1 ADAMTS13 ANGPTL8 ADAMTS10 APEH AKT1
SENP6 CLN3 PSEN2 CPM FXN ADAMTS20 MASP2 SEC11A MYRF PRSS21 FGG CTSK TGFB1 CSTL1 GSN PIP TPSG1 CPA3 SNX12 PEPD F11 KNG1 PROZ METAP2 PLAUR
SPRTN LAP3 SENP8 TMPRSS5 CLPP CELA1 ANXA2 FETUB BMP1 STUB1 ADAM23 DPP7 PITRM1 CARD8 PRNP PREPL OGT PRSS53 BAG6 ADAM21 LVRN PCSK2 SEMG2 ADAMTS12 ADGB
CNDP2 LACTB CTRL P4HB ASPRV1 PMPCB CFLAR NPEPL1 TMPRSS13 FGA F3 VASH1 UBXN2A KLK15 APH1B ACR MASP1 PSMC4 DAG1 SPINK6 CAPN14 CPA4 ADAM28 ERAP1 TMPRSS3
CFL1 CSTB TMPRSS9 TM2D3 PRRG2 TMPRSS11E TLL2 CASP5 PIK3C3 OLR1 FCN2 PM20D2 UQCRC2 C3 CASP9 CELA2B TSPAN17 CAPN7 ADAMTS4 NPEPPS AMZ2 TIMP3 SCPEP1 PTPN3 CAPN10
ATG4C BAD CTRC DDI2 TANK PGA5 HTRA3 PRSS16 ATG4B NLN FADD SENP3 ATP6AP2 FGFR4 SERPINF2 CST3 TPSD1 MYH9 GGT1 FBXO6 CAPN3 ADAM20 ADAMTS18 CPQ CTSL
MST1 YME1L1 KLK9 PAPPA2 NAPSA MMP13 RHBDD1 LNPEP PARL TMPRSS15 CFD CASP6 TSPAN5 BTRC TYSND1 ERMP1 CFB SLC30A8 LONP1 NKD2 NCSTN C2 DPP8 PCSK6 SPOP
ATG4A MST1L
